Gene set: iron-sulfur cluster binding
Species: Homo sapiens
Database: Harmonizome dataset GO Molecular Function Annotations 2015
Description: Interacting selectively and non-covalently with an iron-sulfur cluster, a combination of iron and sulfur atoms. (Gene Ontology, GO_0051536)
Link: http://amigo.geneontology.org/amigo/term/GO:0051536
Set type: molecular function

Genes (63):
NTHL1, NUBP2, GLRX3, CIAO3, DPYD, NDUFV1, RPS3, POLE, XDH, NDUFV2, RTEL1, NUBP1, IREB2, ABAT, ETFDH, NDUFS1, ACO1, RSAD1, LIAS, FDX1, ACO2, FXN, CISD3, ELP3, NUBPL,
RSAD2, NFS1, CIAPIN1, FDX2, POLA1, PPAT, ISCA1, MUTYH, SDHB, UQCRFS1, ISCU, REV3L, PRIM2, TYW1, POLD1, AIFM3, FECH, NDUFS8, RFESD, MOCS1, ERCC2, NDUFS7, DNA2, CDKAL1, ABCE1,
TYW1B, NFU1, NDUFS2, GLRX5, ISCA2, CISD1, EXO5, GLRX2, CDK5RAP1, CISD2, BRIP1, DDX11, AOX1
